Organism: Mus musculus
Source: RegNetwork

Targets (20):
Arpp21 Arx Cbfb Fgf13 Flrt3 Furin Hnrnpr Hspa2 Irf2bp2 Kcns3 Kmt2e Nr4a1 Nsd2 Nsg2 Prdm6 Sgk1 Tmsb4x Tsga10 Wnk1 Zfp367

Regulator: mmu-miR-200b-5p
